Set: TG(20:3(5Z,8Z,11Z)/18:3(9Z,12Z,15Z)/20:5(5Z,8Z,11Z,14Z,17Z))
Species: Homo sapiens
Database: Harmonizome dataset HMDB Metabolites of Enzymes
Link: http://www.hmdb.ca/metabolites/HMDB51297
Set type: metabolite
Association: protein-metabolite associations by manual literature curation
Measurement: association by literature curation

Genes (34):
- APOA1 (apolipoprotein A1)
- APOA4 (apolipoprotein A4)
- APOA5 (apolipoprotein A5)
- APOB (apolipoprotein B)
- APOC3 (apolipoprotein C3)
- APOE (apolipoprotein E)
- CD36 (CD36 molecule (CD36 blood group))
- CEL (carboxyl ester lipase)
- CES1 (carboxylesterase 1)
- CETP (cholesteryl ester transfer protein)
- CPT1A (carnitine palmitoyltransferase 1A)
- CPT1B (carnitine palmitoyltransferase 1B)
- CPT2 (carnitine palmitoyltransferase 2)
- DGAT1 (diacylglycerol O-acyltransferase 1)
- DGAT2 (diacylglycerol O-acyltransferase 2)
- LIPA (lipase A, lysosomal acid type)
- LIPC (lipase C, hepatic type)
- LIPE (lipase E, hormone sensitive type)
- LIPF (lipase F, gastric type)
- LIPG (lipase G, endothelial type)
- LPL (lipoprotein lipase)
- MGLL (monoglyceride lipase)
- MOGAT1 (monoacylglycerol O-acyltransferase 1)
- MOGAT2 (monoacylglycerol O-acyltransferase 2)
- MOGAT3 (monoacylglycerol O-acyltransferase 3)
- MTTP (microsomal triglyceride transfer protein)
- P4HB (prolyl 4-hydroxylase subunit beta)
- PLB1 (phospholipase B1)
- PNLIP (pancreatic lipase)
- PNLIPRP1 (pancreatic lipase related protein 1)
- PNLIPRP2 (pancreatic lipase related protein 2 (gene/pseudogene))
- PNPLA3 (patatin like domain 3, 1-acylglycerol-3-phosphate O-acyltransferase)
- PNPLA4 (patatin like domain 4, phospholipase and triacylglycerol lipase)
- SLC27A1 (solute carrier family 27 member 1)
